Suppressor of tumorigenicity 14 protein (ST14)
Therapeutic Target Database, patented-recorded target

Gene: ST14
Synonyms: Tumor-associated differentially-expressed gene 15 protein; Tumor associated differentially-expressed gene-15 protein; TADG15; Serine protease TADG-15; Serine protease 14; SNC19; Prostamin; PRSS14; Membrane-type serine protease 1; Membrane type serine protease 1; Matriptase; MT-SP1
Class: Peptidase
EC number: EC 3.4.21.109
Function: Proposed to play a role in breast cancer invasion and metastasis. Exhibits trypsin-like activity as defined by cleavage of synthetic substrates with Arg or Lys as the P1 site. Involved in the terminal differentiation of keratinocytes through prostasin (PRSS8) activation and filaggrin (FLG) processing. Degrades extracellular matrix.

Drugs by highest clinical status
Patented: US8569313, Inhibitor 18 (inhibitor); US8569313, Inhibitor 14 (inhibitor); US8569313, Inhibitor 19 (inhibitor); US8569313, Inhibitor 15 (inhibitor)
Investigative: 3-tapap (inhibitor); 2-nas-phe(3-am)-4-(2-guanidinoethyl)piperidine (inhibitor); Inhibitor 1 [Colombo et al., 2012] (inhibitor); PMID23849879C3 (inhibitor); PMID25489658C4d (inhibitor); Benzamidine (inhibitor)
